# Epileptic drop attack

Organism: Homo sapiens
Source: DisGeNET, all sources
Class: Disease or Syndrome

Score 0.3 or more (101):
- GAMT (guanidinoacetate N-methyltransferase)
- MECP2 (methyl-CpG binding protein 2)
- SLC6A1 (solute carrier family 6 member 1)
- CDKL5 (cyclin dependent kinase like 5)
- PNKP (polynucleotide kinase 3'-phosphatase)
- PIGM (phosphatidylinositol glycan anchor biosynthesis class M)
- HCN1 (hyperpolarization activated cyclic nucleotide gated potassium channel 1)
- ABAT (4-aminobutyrate aminotransferase)
- ACAT1 (acetyl-CoA acetyltransferase 1)
- ACHE (acetylcholinesterase (Yt blood group))
- ADCYAP1 (adenylate cyclase activating polypeptide 1)
- ADORA2A (adenosine A2a receptor)
- ADRA1B (adrenoceptor alpha 1B)
- AGT (angiotensinogen)
- ALAD (aminolevulinate dehydratase)
- ALPL (alkaline phosphatase, biomineralization associated)
- APEX1 (apurinic/apyrimidinic endodeoxyribonuclease 1)
- APOE (apolipoprotein E)
- ATP7A (ATPase copper transporting alpha)
- BCHE (butyrylcholinesterase)
- BDNF (brain derived neurotrophic factor)
- CAT (catalase)
- CCK (cholecystokinin)
- CHAT (choline O-acetyltransferase)
- CHRM1 (cholinergic receptor muscarinic 1)
- CHRNA3 (cholinergic receptor nicotinic alpha 3 subunit)
- CHRNA4 (cholinergic receptor nicotinic alpha 4 subunit)
- CHRNA5 (cholinergic receptor nicotinic alpha 5 subunit)
- CHRNA7 (cholinergic receptor nicotinic alpha 7 subunit)
- CHRNB4 (cholinergic receptor nicotinic beta 4 subunit)
- CLU (clusterin)
- ABCC2 (ATP binding cassette subfamily C member 2)
- CNR1 (cannabinoid receptor 1)
- CRH (corticotropin releasing hormone)
- CYP11A1 (cytochrome P450 family 11 subfamily A member 1)
- DRD1 (dopamine receptor D1)
- DRD2 (dopamine receptor D2)
- DRD3 (dopamine receptor D3)
- FAAH (fatty acid amide hydrolase)
- FGF2 (fibroblast growth factor 2)
- FOXG1 (forkhead box G1)
- FOS (Fos proto-oncogene, AP-1 transcription factor subunit)
- GABRA5 (gamma-aminobutyric acid type A receptor subunit alpha5)
- GAD2 (glutamate decarboxylase 2)
- GNB3 (G protein subunit beta 3)
- GRIK1 (glutamate ionotropic receptor kainate type subunit 1)
- HTR1A (5-hydroxytryptamine receptor 1A)
- HTR1B (5-hydroxytryptamine receptor 1B)
- IDH2 (isocitrate dehydrogenase (NADP(+)) 2)
- IFNB1 (interferon beta 1)
- IL1B (interleukin 1 beta)
- IL6 (interleukin 6)
- IMPA1 (inositol monophosphatase 1)
- INS (insulin)
- KCNA2 (potassium voltage-gated channel subfamily A member 2)
- KCNJ11 (potassium inwardly rectifying channel subfamily J member 11)
- KCNQ2 (potassium voltage-gated channel subfamily Q member 2)
- LEP (leptin)
- LETM1 (leucine zipper and EF-hand containing transmembrane protein 1)
- MT3 (metallothionein 3)
- NGF (nerve growth factor)
- NGFR (nerve growth factor receptor)
- NOS1 (nitric oxide synthase 1)
- NOS2 (nitric oxide synthase 2)
- NPY (neuropeptide Y)
- OPRK1 (opioid receptor kappa 1)
- OPRM1 (opioid receptor mu 1)
- OXT (oxytocin/neurophysin I prepropeptide)
- PAM (peptidylglycine alpha-amidating monooxygenase)
- PDYN (prodynorphin)
- POLG (DNA polymerase gamma, catalytic subunit)
- POMC (proopiomelanocortin)
- PRKCD (protein kinase C delta)
- PTGS2 (prostaglandin-endoperoxide synthase 2)
- PVALB (parvalbumin)
- REST (RE1 silencing transcription factor)
- SLC1A1 (solute carrier family 1 member 1)
- SLC2A1 (solute carrier family 2 member 1)
- SLC6A2 (solute carrier family 6 member 2)
- SLC8A1 (solute carrier family 8 member A1)
- SLC8A3 (solute carrier family 8 member A3)
- SOD2 (superoxide dismutase 2)
- SST (somatostatin)
- SSTR2 (somatostatin receptor 2)
- SYN2 (synapsin II)
- TBCD (tubulin folding cofactor D)
- TCF4 (transcription factor 4)
- TRH (thyrotropin releasing hormone)
- TSC1 (TSC complex subunit 1)
- TSC2 (TSC complex subunit 2)
- SLC30A1 (solute carrier family 30 member 1)
- MPDZ (multiple PDZ domain crumbs cell polarity complex component)
- NRP2 (neuropilin 2)
- SIGMAR1 (sigma receptor chaperone 1)
- GHRL (ghrelin and obestatin prepropeptide)
- RBFOX1 (RNA binding fox-1 homolog 1)
- CNNM2 (cyclin and CBS domain divalent metal cation transport mediator 2)
- PLPPR1 (phospholipid phosphatase related 1)
- SLC17A7 (solute carrier family 17 member 7)
- SLC12A5 (solute carrier family 12 member 5)
- MIB1 (MIB E3 ubiquitin protein ligase 1)

Score 0.1 to 0.3 (38):
ABCB1 SCN1A CHD2 DNM1 GABRA1 GABRB3 GABRD GABRG2 GNAO1 KCNA1 KCNMA1 NEUROD2 MAPK10 SCN1B SCN2A SCN9A STXBP1 EPM2A CASK PIGQ GOSR2 ATP6AP2 MTHFS CUX2 PHGDH
PIGP NGLY1 PCDH19 SLC25A22 TRIM8 ADGRV1 STX1B PRICKLE1 SIK1 ARX NHLRC1 ST20-MTHFS KCNMA1-AS1

Score below 0.1, mostly text-mined (4):
FOLR1, MT-TK, TK2, SYNGAP1

UMLS: C0270846
